Organism: Homo sapiens
Source: miEAA, GO Annotations indirect mature

microRNAs (372):
hsa-let-7b-5p, hsa-miR-1-3p, hsa-miR-103a-3p, hsa-miR-106a-5p, hsa-miR-106b-5p, hsa-miR-107, hsa-miR-10a-5p, hsa-miR-10b-5p, hsa-miR-1182, hsa-miR-1200, hsa-miR-1225-3p, hsa-miR-1226-3p, hsa-miR-1227-3p, hsa-miR-122b-3p, hsa-miR-1233-3p, hsa-miR-1236-5p, hsa-miR-124-3p, hsa-miR-124-5p, hsa-miR-1247-3p, hsa-miR-1249-5p, hsa-miR-1252-3p, hsa-miR-125a-3p, hsa-miR-1264, hsa-miR-1270, hsa-miR-1271-3p,
hsa-miR-1277-5p, hsa-miR-1292-5p, hsa-miR-1296-3p, hsa-miR-1297, hsa-miR-1304-3p, hsa-miR-130a-3p, hsa-miR-130b-3p, hsa-miR-130b-5p, hsa-miR-132-3p, hsa-miR-139-3p, hsa-miR-146a-5p, hsa-miR-155-5p, hsa-miR-15a-5p, hsa-miR-15b-5p, hsa-miR-16-5p, hsa-miR-17-5p, hsa-miR-181a-5p, hsa-miR-182-5p, hsa-miR-1827, hsa-miR-185-3p, hsa-miR-185-5p, hsa-miR-186-5p, hsa-miR-190a-3p, hsa-miR-1915-3p, hsa-miR-192-5p,
hsa-miR-193b-3p, hsa-miR-195-5p, hsa-miR-197-3p, hsa-miR-1976, hsa-miR-19a-3p, hsa-miR-19b-3p, hsa-miR-208a-3p, hsa-miR-208a-5p, hsa-miR-208b-3p, hsa-miR-208b-5p, hsa-miR-20a-5p, hsa-miR-20b-5p, hsa-miR-21-3p, hsa-miR-21-5p, hsa-miR-210-3p, hsa-miR-2110, hsa-miR-2115-5p, hsa-miR-212-3p, hsa-miR-215-5p, hsa-miR-221-3p, hsa-miR-223-5p, hsa-miR-23a-5p, hsa-miR-23b-5p, hsa-miR-24-3p, hsa-miR-25-5p,
hsa-miR-26a-5p, hsa-miR-26b-5p, hsa-miR-297, hsa-miR-301a-3p, hsa-miR-301b-3p, hsa-miR-302b-5p, hsa-miR-302d-5p, hsa-miR-30a-5p, hsa-miR-3116, hsa-miR-3121-5p, hsa-miR-3124-3p, hsa-miR-3135b, hsa-miR-3150b-3p, hsa-miR-3152-5p, hsa-miR-3157-5p, hsa-miR-3160-5p, hsa-miR-3163, hsa-miR-3174, hsa-miR-3175, hsa-miR-3179, hsa-miR-3184-3p, hsa-miR-3188, hsa-miR-32-3p, hsa-miR-3202, hsa-miR-320a-3p,
hsa-miR-323a-3p, hsa-miR-329-3p, hsa-miR-335-3p, hsa-miR-335-5p, hsa-miR-340-5p, hsa-miR-342-3p, hsa-miR-34a-5p, hsa-miR-3612, hsa-miR-3616-5p, hsa-miR-362-3p, hsa-miR-3646, hsa-miR-3652, hsa-miR-3663-5p, hsa-miR-3666, hsa-miR-373-3p, hsa-miR-375-3p, hsa-miR-377-5p, hsa-miR-383-3p, hsa-miR-3925-5p, hsa-miR-3929, hsa-miR-3934-5p, hsa-miR-3941, hsa-miR-3942-3p, hsa-miR-410-3p, hsa-miR-412-3p,
hsa-miR-421, hsa-miR-424-5p, hsa-miR-425-5p, hsa-miR-4252, hsa-miR-4253, hsa-miR-4255, hsa-miR-4261, hsa-miR-4269, hsa-miR-4271, hsa-miR-4279, hsa-miR-4294, hsa-miR-4295, hsa-miR-4306, hsa-miR-4307, hsa-miR-431-5p, hsa-miR-4324, hsa-miR-4426, hsa-miR-4430, hsa-miR-4432, hsa-miR-4436b-3p, hsa-miR-4443, hsa-miR-4446-5p, hsa-miR-4463, hsa-miR-4464, hsa-miR-4465,
hsa-miR-4478, hsa-miR-4481, hsa-miR-4489, hsa-miR-4492, hsa-miR-4496, hsa-miR-4498, hsa-miR-4510, hsa-miR-4514, hsa-miR-4524a-5p, hsa-miR-4524b-3p, hsa-miR-4524b-5p, hsa-miR-4531, hsa-miR-454-3p, hsa-miR-455-3p, hsa-miR-4632-5p, hsa-miR-4633-3p, hsa-miR-4635, hsa-miR-4639-3p, hsa-miR-4640-5p, hsa-miR-4644, hsa-miR-4647, hsa-miR-4649-3p, hsa-miR-4652-3p, hsa-miR-466, hsa-miR-4662b,
hsa-miR-4672, hsa-miR-4689, hsa-miR-4691-3p, hsa-miR-4692, hsa-miR-4722-3p, hsa-miR-4722-5p, hsa-miR-4723-5p, hsa-miR-4725-3p, hsa-miR-4726-3p, hsa-miR-4726-5p, hsa-miR-4727-5p, hsa-miR-4729, hsa-miR-4731-3p, hsa-miR-4733-3p, hsa-miR-4742-5p, hsa-miR-4743-3p, hsa-miR-4745-5p, hsa-miR-4747-5p, hsa-miR-4748, hsa-miR-4753-3p, hsa-miR-4755-5p, hsa-miR-4760-3p, hsa-miR-4761-3p, hsa-miR-4765, hsa-miR-4768-3p,
hsa-miR-4768-5p, hsa-miR-4769-3p, hsa-miR-4774-3p, hsa-miR-4779, hsa-miR-4784, hsa-miR-4789-3p, hsa-miR-4793-3p, hsa-miR-4801, hsa-miR-483-3p, hsa-miR-484, hsa-miR-485-3p, hsa-miR-485-5p, hsa-miR-487a-3p, hsa-miR-491-5p, hsa-miR-497-5p, hsa-miR-498-5p, hsa-miR-499a-5p, hsa-miR-5001-5p, hsa-miR-5003-5p, hsa-miR-5006-3p, hsa-miR-5008-5p, hsa-miR-500a-5p, hsa-miR-500b-3p, hsa-miR-501-5p, hsa-miR-5011-5p,
hsa-miR-503-5p, hsa-miR-505-3p, hsa-miR-508-5p, hsa-miR-5093, hsa-miR-511-3p, hsa-miR-511-5p, hsa-miR-513b-3p, hsa-miR-516a-3p, hsa-miR-516b-3p, hsa-miR-5186, hsa-miR-5196-5p, hsa-miR-519a-3p, hsa-miR-519b-3p, hsa-miR-519c-3p, hsa-miR-519d-3p, hsa-miR-526b-3p, hsa-miR-526b-5p, hsa-miR-539-3p, hsa-miR-544a, hsa-miR-544b, hsa-miR-548at-5p, hsa-miR-548az-5p, hsa-miR-548n, hsa-miR-548t-5p, hsa-miR-550a-3-5p,
hsa-miR-550a-5p, hsa-miR-550b-2-5p, hsa-miR-552-3p, hsa-miR-5584-5p, hsa-miR-561-3p, hsa-miR-561-5p, hsa-miR-567, hsa-miR-5692a, hsa-miR-5697, hsa-miR-5698, hsa-miR-573, hsa-miR-574-5p, hsa-miR-580-5p, hsa-miR-595, hsa-miR-596, hsa-miR-603, hsa-miR-604, hsa-miR-6069, hsa-miR-6074, hsa-miR-6077, hsa-miR-6083, hsa-miR-6085, hsa-miR-6086, hsa-miR-610, hsa-miR-6127,
hsa-miR-6129, hsa-miR-6130, hsa-miR-6133, hsa-miR-620, hsa-miR-625-3p, hsa-miR-642a-5p, hsa-miR-646, hsa-miR-647, hsa-miR-6499-3p, hsa-miR-650, hsa-miR-6500-5p, hsa-miR-6501-3p, hsa-miR-6507-5p, hsa-miR-6512-5p, hsa-miR-6516-5p, hsa-miR-655-5p, hsa-miR-658, hsa-miR-660-3p, hsa-miR-661, hsa-miR-665, hsa-miR-670-3p, hsa-miR-6715b-5p, hsa-miR-6727-3p, hsa-miR-6731-5p, hsa-miR-6735-5p,
hsa-miR-6747-3p, hsa-miR-6760-5p, hsa-miR-6762-3p, hsa-miR-6762-5p, hsa-miR-6764-5p, hsa-miR-6780b-5p, hsa-miR-6791-3p, hsa-miR-6794-3p, hsa-miR-6795-5p, hsa-miR-6796-3p, hsa-miR-6797-5p, hsa-miR-6802-3p, hsa-miR-6807-5p, hsa-miR-6808-5p, hsa-miR-6809-3p, hsa-miR-6813-5p, hsa-miR-6817-5p, hsa-miR-6829-3p, hsa-miR-6830-3p, hsa-miR-6830-5p, hsa-miR-6833-3p, hsa-miR-6836-3p, hsa-miR-6838-5p, hsa-miR-6840-3p, hsa-miR-6842-3p,
hsa-miR-6843-3p, hsa-miR-6845-5p, hsa-miR-6848-3p, hsa-miR-6849-3p, hsa-miR-6858-5p, hsa-miR-6862-5p, hsa-miR-6867-5p, hsa-miR-6869-5p, hsa-miR-6870-5p, hsa-miR-6872-3p, hsa-miR-6873-5p, hsa-miR-6874-5p, hsa-miR-6879-5p, hsa-miR-6884-5p, hsa-miR-6887-5p, hsa-miR-6889-3p, hsa-miR-6893-5p, hsa-miR-7111-5p, hsa-miR-7113-5p, hsa-miR-7160-5p, hsa-miR-7162-5p, hsa-miR-744-5p, hsa-miR-762, hsa-miR-765, hsa-miR-766-3p,
hsa-miR-766-5p, hsa-miR-769-5p, hsa-miR-7702, hsa-miR-7703, hsa-miR-7705, hsa-miR-7843-5p, hsa-miR-7977, hsa-miR-8069, hsa-miR-8085, hsa-miR-8087, hsa-miR-8485, hsa-miR-874-5p, hsa-miR-924, hsa-miR-92a-3p, hsa-miR-92b-3p, hsa-miR-93-5p, hsa-miR-940, hsa-miR-95-5p, hsa-miR-9500, hsa-miR-99a-3p, hsa-miR-99b-3p, hsa-miR-99b-5p

microRNA set: mitotic G2/M transition checkpoint (GO:0044818)
